# MNX1 (motor neuron and pancreas homeobox 1)

Organism: Homo sapiens
Source: ChEA3 tissue library, osteoblast
Content: genes co-expressed with the factor in samples of this tissue

Co-expressed genes (300):
FOXD3, WT1, MYL2, POU4F1, ACTC1, L1CAM, TAC3, HOXB6, VGLL2, NGFR, CAMKV, HOXB8, UTS2R, IRS4, MYMK, RP1-302G2.5, MYOD1, MYL1, SHD, AC006548.26, AC073464.11, AP000362.1, CASP1P1, CH17-60O17.1, CH17-60O17.4,
CTD-2272G21.1, CTD-2526L21.2, CTD-2587H24.4, CTD-2651B20.2, DUX4L10, DUX4L11, DUX4L14, DUX4L15, ENSAP3, FAM8A3P, FGFR1OP2P1, GKN3P, HBZ, HMGB1P29, IGHV3-79, IGLV3-29, IGLV7-46, KRTAP8-2P, MGAT2P1, MRPL50P1, MTCO2P4, MYCLP2, NCOR1P3, OR8S21P, PPP1R2P5,
RP11-1149M3.2, RP11-130N24.2, RP11-16F15.4, RP11-179A10.3, RP11-197B12.1, RP11-294C11.11, RP11-300I6.5, RP11-366M4.14, RP11-432M8.19, RP11-544M22.3, RP11-636N17.1, RP11-983G14.2, RP4-607J2.1, RPP40P2, SSR1P2, TRBV12-2, TRIM43CP, UGT1A5, USP17L12, USP17L21, VDAC1P12, VN1R91P, CYP4F32P, IGHV3-42, RP11-294C11.3,
RP11-408E5.4, GAGE12C, GAGE12D, MAGEB2, RPL7P3, LA16C-349E11.1, PPP1R26P3, RP1-66C13.4, TRIM51BP, UNCX, HOXB5, GATA5, RP6-24A23.6, SBK2, MYF5, OR10R3P, MEPE, PAX7, CHRND, RAPSN, GPR179, F13A1, KCNH2, ELAVL2, TNNI1,
RP11-320N7.1, LBX1, AC006022.4, AF238380.8, FAM166AP1, FGF4, FIGLA, IL6RP1, MS4A13, OR7E83P, RP11-230C9.1, RP5-1100H13.3, RP5-831C21.1, SPIC, TRIM49D1, YY1P1, C6orf15, NCAPGP2, BEND4, MYH7, XAGE1A, WNT3A, ASB5, MSTN, UTF1,
BECN2, MYOG, PRRT4, NPY5R, NKX2-1, MYBPC1, GABRA3, BPIFA1, SOX8, ALPK3, SMYD1, CIR1P2, CDH15, DUSP9, FNDC5, OR2W3, ADGRA1, PAGE2, HOXB9, CHRNA1, MAGEB6, NOP56P2, PRAME, AVPR2, ACTA1,
LHX6, CDX2, FLT4, KCNQ2, XIRP2, EPHA7, MYL11, KLHL41, SFRP5, TNNT2, SGCA, CKM, HS3ST5, TNFRSF13C, MMP9, CAV3, MYO18B, NKX2-4, HOXB3, SOX21, CT45A10, RP11-775A1.2, FITM1, RP11-723C11.2, KLK8,
CBFA2T3, GZMB, DUSP13B, SAGE1, SP9, PRR35, HMX1, NES, NRAP, TNNC1, NNAT, DUX4L13, GH2, IGHVII-65-1, MB, AMH, MAPK15, ARPP21, MYBPH, IGFBPL1, TCF15, PITX3, JPH1, GALNT13, MGAT5B,
GATA4, MAGEA2, ACTB, KLHL40, MAGEA1, PAGE5, FGFR4, ELMOD1, MYO3A, CHRNG, RASGRF1, TP73, BMP7, FXYD6, GATM, HOOK1, TRIM58, OLIG2, ARHGAP4, PRF1, MEGF10, EN2, NKX3-2, MUSK, MYF6,
TRGV2, RBFOX1, VASH2, AC079987.2, RP13-26D14.2, FAM163B, MAGEA4, LTK, CHRNA4, LAD1, RP11-551L14.8, MPO, ILF3, DLL1, MYCL, LRRC17, HAND1, TRIM55, GABRQ, TNNT3, SFTA3, CHRNB1, RP1-85D24.1, TBX20, MATK,
LYPD6, HOXB4, QRFPR, VSIG2, DOK7, PRDM13, KCNJ4, CA2, LHX1, MEIOB, COX6A2, NKX1-2, NKAIN4, LIN28B, FOLR1, SMPX, ARHGAP40, TMEM229A, GBX1, VAMP8, IGKV1OR-2, GPC2, TIE1, CTD-2318O12.1, FRMPD1,
ADM5, BHLHE23, CARD18, GRPEL2P3, IGHV7-81, IGLC3, OR2AT2P, OR7E163P, RP11-273P3.1, RP11-63E5.1, OR2T8, RP11-415I12.2, SCGB1C1, TRDV2, WNK2, NUP210P1, RP11-169D4.4, RPL23AP28, PRPH, CRPP1, RP11-641A6.8, GNAZ, PDX1, YBX2, HBB
